Organism: Homo sapiens
Source: Harmonizome dataset CCLE Cell Line Gene CNV Profiles
Set type: cell line
Association: gene-cell line associations by copy number variation of gene across cell lines
Measurement: copy number variation by microarray

High copy number (1033):
PSMD12, LINC00487, NAGK, SOX11, TM4SF20, MYCN, MYCNOS, NBAS, DDX1, RET, SPATA17, WNT6, WNT10A, CDK5R2, CYP27A1, PRKAG3, MIR3131, CRYBA2, CFAP65, IHH, LOC100129175, FEV, LINC00608, MIR375, NHEJ1,
SLC23A3, CHPF, MIR3132, ASIC4, DES, GMPPA, SPEG, ABCB6, MIR4268, MIR4776-2, MIR4776-1, MIR5702, LOC100130451, DNPEP, ZFAND2B, RETREG2, CNPPD1, RESP18, KCNE4, CNOT9, TTLL4, STK36, RNF25, PLCD4, ZNF142,
BCS1L, SLC16A14, SP140, MIR4439, PTH2R, TMEM198, ATG9A, SLC4A3, H3P6, GPBAR1, AAMP, PNKD, CATIP, TMBIM1, ARPC2, BARD1, NYAP2, LOC646736, SLC11A1, VIL1, CTDSP1, MIR26B, USP37, RHBDD1, IKZF2,
LINC01963, MREG, MIR153-1, STK16, DNAJB2, GLB1L, ANKZF1, PTPRN, TUBA4A, TUBA4B, CXCR1, WDFY1, SCG2, MRPL44, AP1S3, SERPINE2, FAM124B, CUL3, ASB16, ASB16-AS1, HROB, TMUB2, SLC4A1, ATXN7L3, UBTF,
FAM215A, CD300LG, USP40, MSL3B, HJURP, UGT1A1, SP110, LOC100286922, OBSL1, INHA, STK11IP, IDH1-AS1, IDH1, PIKFYVE, B3GNT7, ARMC9, CPS1-IT1, MIR4777, ARF2P, LOC644172, LINC02210, MYL1, RPE, MAP2, ACADL,
UNC80, KANSL1L, MIR1471, COPS7B, NPPC, PDE6D, PTMA, MIR2117, ARL4D, LRRC37A4P, CCNYL1, IRS1, MIR4775, FZD5, PLEKHM3, COL4A4, TRIP12, ABCA12, VWC2L-IT1, ARL4C, FN1, CXCR2, TMEM169, MARCHF4, XRCC5,
PECR, LINC00607, CXCR2P1, RUFY4, SMARCAL1, TNP1, IGFBP2, RPL37A, IGFBP5, HEXIM1, HEXIM2, MFF, FAM171A2, GRN, ITGA2B, SGPP2, SLC25A39, SPP2, EPHA4, LSM12, TMEM101, NAGS, G6PC3, SP100, PYY,
PPY, SPPL2C, MAPT-AS1, MAPT-IT1, SCARNA5, SCARNA6, ATG16L1, DNER, VWC2L, SAG, DGKD, MIR548F2, CRYGB, CRYGC, CRYGD, CRYGA, LOC100507443, LOC151475, CAB39, PID1, ACSL3, PSMD1, HTR2B, LINC00471, C2orf72,
NUCLEOLIN, NMUR1, SNORD82, SNORA75, SNORD20, LANCL1, CPS1, MOGAT1, ARHGAP27, TEX44, ETV4, FBXO36, MEOX1, CCDC200, TMEM106A, METTL21A, CREB1, DHX8, ATIC, TNS1, ACBD4, FMNL1, LOC151484, GPR55, DNAJB3P,
SPATA3, SPATA3-AS1, COL4A3, UGT1A3, ITM2C, FZD2, GPATCH8, NDUFA10, FARSB, RUNDC3A, HDAC5, HIGD1B, GJC1, CFAP97D1, SOST, DUSP3, MPP2, MPP3, DYTN, CPO, FASTKD2, MIR3130-1, MDH1B, MIR3130-2, LOC200726,
LOC150935, EFTUD2, KIF18B, C1QL1, GFAP, DNAAF19, MIR4786, OR6B2, OR6B3, PRR21, STH, COPS9, OTOS, EIF4E2, MIR5001, SNORC, NEU2, INPP5D, NGEF, NBR1, MIR4269, MTVR2, DGKE, MIR3614, TRIM25,
MAP3K14, ACKR3, MTERF4, PPP1R7, ECEL1, ALPI, COIL, NMT1, SPATA32, MAP3K14-AS1, CMKLR2, EEF1B2, SNORA41, SNORD51, ZDBF2, INO80D, NDUFS1, LOC200772, UGT1A9, UGT1A4, UGT1A5, UGT1A6, UGT1A7, UGT1A10, TRPM8,
DBF4B, ADAM11, TIGD1, UGT1A8, STK25, DCAKD, C17orf67, SNED1, CRHR1, PP14571, MIR149, KLF7, MIR2467, MIR2355, ADAM23, GPC1, RNPEPL1, CAPN10, DUSP28, GPR35, ANKMY1, LINC00910, CUEDC1, MRPS23, CCDC140,
AQP12B, MGC16025, CARF, MIR4441, CHRNG, CHRND, PRSS56, ASB1, IFT54, DRC11, CYP20A1, PLEKHM1, AQP12A, ANO7, SEPTIN2, ICOS, PASK, HDLBP, AKAP1, VEZF1, SRSF1, GCSHP3, AGXT, MAB21L4, GBX2,
ANKFN1, CCDC43, MEIOC, TWIST2, FLJ43879, SCPEP1, RNF126P1, NOG, FARP2, CD28, CTLA4, PAX3, LRRFIP1, EFHD1, LINC01107, BMPR2, RAPH1, ABI2, COL6A3, RBM44, MLPH, RAMP1, LOC643387, HES6, PER2,
LOC151174, LPO, MPO, OR4D1, OR4D2, EPX, MSX2P1, MKS1, ILKAP, WDR12, DYNLL2, SUPT4H1, TSPOAP1, MIR142, MIR4736, PCTP, ESPNL, ASB18, SCLY, UBE2F, UBE2F-SCLY, KLHL30, DIRC3, MRPL45P2, MIR4440,
MIR5703, KCNJ13, GOSR2, WNT3, RPRML, WNT9B, MIR5089, NRP2, SH3BP4, PRLH, RAB17, NBEAL1, AGAP1, COPS8, MAPT, ORC2, NIF3L1, FZD7, SUMO1, TSPOAP1-AS1, TMEM100, MYL4, AGFG1, SLC19A4P, CCL20,
HDAC4, PLCD3, LRRC37A3, MMD, TOM1L1, COX11, GIGYF2, SPHKAP, PDCD1, RTP5, ALPG, KCTD18, CLK1, PPIL3, CASP8, SNORD70, FLACC1, KIF1A, THAP4, HSF5, RNF43, SEPTIN4, MTMR4, EFCAB13, SNORD11,
SNORD11B, SLC19A3, CDC27, HLF, STXBP4, DIS3L2, BOK, CPSF4L, MTNAP1, CDC42EP4, ECEL1P2, AOX1, SGO2, LOC100507140, BZW1, SPATS2L, AOX2P, FAM117B, CASP10, TMEM237, ALS2, STRADB, TRAK2, WDR45B, LOC728323,
LINC02089, NME2, NME1-NME2, NME1, ITGB3, NOP58, TBKBP1, TBX21, ZNF750, VCF1, SSTR2, COG1, NARF, CYBC1, FN3K, FN3KRP, RFNG, RAB40B, CFLAR-AS1, CFLAR, NDUFB3, MPP4, CDK15, FOXK2, HYCC2,
SOX9, APOH, SP6, SCRN2, LRRC46, MRPL10, OSBPL7, MYADML2, ASPSCR1, NOTUM, STRA13, MAFG, SIRT7, PYCR1, MAFG-AS1, PCYT2, NPB, TEX14, RAD51C, UTS2R, KPNB1, NPEPPS, HEXD, NPTX1, CEP131,
NDUFAF8, TEPSIN, DAW1, CATSPERT, BAIAP2, RPL38, MGC16275, ATG4B, DTYMK, SATB2-AS1, MAIP1, TYW5, C2orf69, P4HB, ALYREF, ARHGDIA, FTCDNL1, TBCD, PPP1R27, GCGR, MCRIP1, ENDOV, MIR4730, PLEKHM1P1, LOC100507351,
DCXR, LRRC45, RAC3, FASN, TEX19, CD7, SECTM1, GPS1, DUS1L, KIF2B, UTP18, SNHG20, SCARNA16, MIR4316, LOC729683, LIMD2, STRADA, MGAT5B, PRR29, ICAM2, ERN1, MIR634, GH2, TCAM1P, GH1,
CSH2, CD79B, CSH1, LOC400620, TACO1, UBALD2, ANAPC11, FLJ45079, CHMP6, BAIAP2-DT, SPHK1, TMEM105, LINC00482, TTYH2, DNAI2, SLC38A10, MIR338, MIR1250, MIR657, MIR3065, SLC25A10, MRPL12, GPR142, KIF19, BTBD17,
GPRC5C, SATB2, CD300C, QRICH2, CD300E, OTOP3, OTOP2, HID1, MIR3186, FDXR, CDR2L, ATP5PD, MRPL58, LINC00511, WBP2, UNC13D, TRIM65, MRPL38, TRIM47, AXIN2, LOC100294362, RNF213, SMG8, CD300A, CD300LB,
HELZ, SGSH, SLC26A11, KCTD2, ZACN, EXOC7, CA4, FBF1, MIR636, METTL23, SRSF2, GNA13, AMZ2P1, FTSJ3, PSMC5, SMARCD2, DDX42, CCDC47, MIR4740, SCN4A, ARL16, HGS, TSPAN10, PDE6G, OXLD1,
CCDC137, CSHL1, RNF157-AS1, MBTD1, MAP3K3, PRPSAP1, JPT1, ICA1L, PNPO, PRR15L, SP2, CDK5RAP3, PPM1E, NT5C, ARMC7, AANAT, OGFOD3, USH1G, SLC16A5, MIR1203, SNX11, MIR152, COPZ2, FOXJ1, NAT9,
CWC22, SLC38A12, GRIN2C, KCNJ2, KCNJ2-AS1, ING5, CD300LD-AS1, CD300LD, ACE, KCNH6, CYB561, LINC00673, CACNG5, MIR301A, PRR11, MIR454, SKA2, RNF157, ARHGAP27P1, MIR4729, YPEL2, GDPD1, SOCS3, SCARNA20, MILR1,
MIR5047, MIR3064, POLG2, GALR2, C2orf80, CDK3, SNORD104, SNORA50C, JMJD6, LINC00469, RGS9, PGAP1, SUMO2, DDX5, NUP85, ACTG1, ST6GALNAC1, SNORD1A, SNORD1B, ST6GALNAC2, MFSD11, CCDC150, LOC100130452, MIR4437, C2orf66,
PTRH2, UBE2O, SLC39A11, NEU4, PRCD, CYGB, SNORD1C, SNHG16, SEC14L1, FADS6, PECAM1, MIR1258, CBX1, NFE2L1, RAB37, MIR3615, NHERF1, CD300LF, DHX40, KCNJ16, RHBDF2, MIR4737, RNFT1, WFDC21P, TBC1D3P1-DHX40P1,
LOC653653, LGALS3BP, ENGASE, CANT1, CHCT1, TBX2, DCAF7, TEN1-CDK3, NPLOC4, TEN1, ACOX1, MXRA7, STK17B, METRNL, SDK2, CEP95, GGA3, MRPS7, LOC100287042, MIF4GD, GTF3C3, MIR4738, UNK, H3-3B, MIR561,
TMC6, TMC8, BIRC5, TMEM235, IL40, TK1, AFMID, SYNGR2, SRP68, NEUROD1, ITGA4, CLTC, TNRC6C, EVPL, QTGAL, GAA, EIF4A3, FSCN2, FAAP100, NUP35, DUSP19, C1QTNF1-AS1, C1QTNF1, MIR4739, LINC02875,
HEATR6, CARD14, CACNG4, PGS1, NACA2, PPM1D, MARS2, MOB4, HSPD1, HSPE1-MOB4, HSPE1, COQ10B, SF3B1, DNAJC10, FRZB, DNAH7, PPP1R1C, NCKAP1, ITPRID2, PRKCA, TFPI, SMURF2, GALK1, CA10, TEX2,
TBC1D3P2, TBX4, MAP2K6, MARCHF10, SLC25A19, CACNA1G-AS1, EPN3, MYCBPAP, SPATA20, ACSF2, RSAD1, CHAD, INTS2, ENPP7, TANC2, CEP295NL, TIMP2, CACNG1, LRRC59, DNAH17, CCDC57, SAP30BP, ERLN, ALPP, ITGB4,
PDE1A, APPBP2, MIR10A, HOXB4, HOXB5, RFTN2, RPS6KB1, USP32, SLC39A10, MIR3678, FKBP7, PJVK, PRKRA, TTN, TTN-AS1, CCDC141, HOXB1, HECW2, CERKL, ZNF804A, SPAG9, EME1, MRPL27, LUC7L3, ANKRD40,
ABCC3, SMIM5, RECQL5, MED13, CBX2, LOC284080, CBX8, MIR4524B, MIR4524A, ABCA6, USP36, CALCRL, WFIKKN2, HOXB-AS3, HOXB6, HOXB7, HOXB8, MIR196A1, HOXB9, BRIP1, BOLL, PLCL1, CSNK1D, HOXB2, HOXB3,
ZSWIM2, TMEM94, TSEN54, CASKIN2, GRB2, PLEKHA3, RBM45, OSBPL6, EFCAB3, ANKRD44, D2HGDH, GULP1, FAM20A, SLC16A3, LINC01116, MIR1246, PRKAR1A, CBX4, XYLT2, MIR635, WIPI1, SLC16A6, ARSG, MRC2, ABCA9,
ABCA10, ABCA8, HOXB13, PRAC2, PRAC1, MIR3185, TOB1-AS1, TOB1, UBE2E3, LOC440461, TLK2, IFT70A, IFT70B, VMP1, STAT1, DLX3, DLX4, ABCA5, ITGA3, TTLL6, ATP5MC1, CALCOCO2, MTX2, GIP, SNF8,
UBE2Z, CCDC40, IGF2BP1, MYO15B, TMEM92, ERBB4, NABP1, CEP112, AMZ2, HOXD4, HOXD1, HOXD3, MIR10B, HAGLR, HOXD8, HOXD-AS2, METTL2A, MIR21, CYTH1, PHOSPHO1, FLJ40194, GNGT2, ABI3, B4GALNT2, LLGL2,
FSIP2, FAM171B, TRIM37, NEMP2, STAT4, KPNA2, SGCA, H1-9P, PPP1R9B, COL1A1, SAMD14, GLS, PVALEF, ZC3H15, BCAS3, LINC00674, PCGEM1, SEPTIN9, CAVIN2, CACNA1G, MFSD6, PDE11A, BOK-AS1, NOL11, SNORA38B,
SPAG16, INPP1, MYO1B, PDK2, NGFR, HNRNPA3, MIR3128, NFE2L2, LOC100130691, TAC4, FLJ45513, KAT7, PHB1, SKAP1, ANKAR, ZNF652, AGPS, NAB1, TMEFF2, C17orf58, BPTF, GAL3ST2, TBC1D16, ITGAV, NXPH3,
LINC01193, OSGEPL1, ASNSD1, SLC40A1, ORMDL1, PMS1, HIBCH, SLC35B1

Low copy number (1019):
KLHL21, ARHGAP36, ZBTB48, SDK1, SRCIN1, CCDC152, LYNX1, LY6D, MAD1L1, MTF1, YRDC, C1orf122, MANEAL, TRPM2, GUCY2F, MIR4648, BRAT1, LFNG, AMZ1, MIR5581, SNIP1, RSPO1, DNALI1, GNL2, MEAF6,
EPHA10, ZC3H12A, AIRIM, CDCA8, FHL3, UTP11, POU3F1, INPP5B, SF3A3, EVA1B, STK40, MNMIP1, CSF3R, MRPS15, OSCP1, THRAP3, LITATS1, TRIM62, PHC2, ZNF362, MIR3605, ZSCAN20, AK2, AZIN2, HMGB4,
HPCA, TMEM54, DLGAP3, GJB3, GJA4, C1orf216, GJB5, GJB4, ZMYM6, ZMYM1, CLSPN, AGO1, SFPQ, NCDN, TMPRSS4, ZMYM4, MIR4255, TFAP2E, PSMB2, S100PBP, PEF1, TINAGL1, LINC01226, LY86, FABP3,
SERINC2, ZCCHC17, SNRNP40, NKAIN1, ZBTB8B, TSLIG1, RBBP4, FAM229A, TSSK3, BSDC1, FAM167B, DCDC2B, CCDC28B, EIF3I, IQCC, TMEM234, MTMR9LP, TMEM39B, RNF216-IT1, CHST12, ZDHHC4, INTS15, ZNF853, SDC3, SNORD103C,
ACTB, FSCN1, MIR589, FBXL18, GRID2IP, FAM220A, RAC1, KDELR2, RGS22, PMS2CL, MIR4254, COL16A1, MIR3659, LINC01343, SPOCD1, AIMP2, USP42, COL8A2, ADPRS, TEKT2, MAP7D1, RNF216, OCM, EIF2AK1, CSMD2-AS1,
NHSL3, FNDC5, RNF19B, YARS1, MYCBP, GJA9-MYCBP, RRAGC, GJA9, RHBDL2, SMIM12, TTYH3, TMEM35B, LOC653160, KIAA0319L, AGO4, KHDRBS1, HCRTR1, SMIM35, PTP4A2, GNA12, PER3P1, COXFA4, PMS2, C1GALT1, SYNC,
HDAC1, MARCKSL1, ZBTB8A, LCK, TXLNA, KPNA6, WIPI2, RNF216P1, RBAKDN, RBAK, RBAK-RBAKDN, SNORD103B, SNORD103A, PUM1, ZNF12, RPA3, DAGLB, ADGRB2, MECR, MRM2, NUDT1, LSM10, TRAPPC3, TMEM200B, AGO3,
TMEM106B, ARL4A, ELFN1, INTS1, PSMG3, TFAMP1, PSMG3-AS1, MAFK, TMEM184A, MIR4695, ALDH4A1, TAS1R2, EMC1, MRTO4, LOC100506730, SLC29A4, NBL1, CYTH3, SNORD99, SNORA61, SNHG12, SNORA16A, SNORA44, MIR378F, RAB42,
MYOM3, IFNLR1, PNRC2, SNX8, RNU11, TRNAU1AP, NIPAL3, GALE, LYPLA2, HMGCL, CNR2, FUCA1, TAF12, GRHL3, SRRM1, OPRD1, KLHDC7A, FAM43B, PLA2G2D, CAMK2N1, MUL1, RNF186, LINC01141, PLA2G2E, OTUD3,
MED18, ATP5IF1, DNAJC8, PLA2G2C, PLA2G2F, UBXN10, VWA5B1, RPA2, PPP1R8, XKR8, SCARNA1, STX12, THEMIS2, SESN2, PXDNL, SRSF4, EYA3, LOC100131257, MATN1-AS1, MIOS, YTHDF2, GMEB1, RADIL, PAPOLB, AP5Z1,
MIR4656, LY86-AS1, UNCX, VWDE, GLCCI1, SCIN, IFI6, FGR, MIR4655, MICALL2, IFFO2, AKR7A2, SLC66A1, AKR7A3, PLA2G2A, MICOS10, MICOS10-NBL1, TNRC18, RPL11, ELOA, ELOA-AS1, ID3, PITHD1, PTPRU, IL22RA1,
HNRNPR, ZNF436-AS1, ZNF436, SRSF10, LOC284632, RCAN3AS, RCAN3, ASAP3, STPG1, EPB41, PADI6, HP1BP3, PADI4, SH2D5, CDA, KIF17, PINK1, PHACTR4, MATN1, SLC36A4, RUNX3, MIR4492, UPK2, RPL23AP64, FOXR1,
SDHB, ATP13A2, NECAP2, TEX46, LDLRAD2, ZFAND2A, MIR339, CYP2W1, CROCCP3, MIR4684, C1QA, EPHA8, ZBTB40, LOC442497, FOXL3-OT1, MMD2, IQCE, UQCRHL, FAM76A, WNT4, CD164L2, SYTL1, LOC644961, TMEM222, RPL21P28,
GPR3, UBR4, AKR7L, VSTM5, MED17, HEPHL1, IZUMO1R, LINC00339, GRIK3, CDC42, CPLANE2, ARHGEF19, BCR, E2F2, VPS11, HMBS, H2AX, C2CD2L, DPAGT1, ARCN1, HYOU1, SLC37A4, MIR3656, TRAPPC4, RPS25,
DDX6, CENATAC, HTR1D, PTAFR, DDOST, SMPDL3B, FOXK1, MTNR1B, CLIC4, SZRD1, SPEN-AS1, ACTL8, JRKL, CCDC82, HTR6, FLJ44511, PDGFA, COX19, EPHA2, MIR1260B, MIR4253, C1QC, SNORA8, SNORA1, SNORA32,
SNORA18, MIR1304, SNORA40, TAF1D, SCARNA9, SNORA25, SNORD6, SNORD5, AHDC1, DDI2, SLC25A34, FBLIM1, AGMAT, DNAJC16, CTRC, CASP9, EFHD2, PLEKHM2, SRARP, FCN3, MAP3K6, SLC9A1, WDTC1, CELA2B, WASF2,
EIF4G3, PIWIL4, ANKRD49, MRE11, PANX1, GPR83, FBXO42, CEP57, FAM76B, FAM20C, KDM4E, KDM4D, CWC15, SRSF8, NLRX1, ABCG4, NHERF4, HINFP, MIR4420, TTC36, TMEM25, EID3, TREH, TXNRD1, PHLDB1,
CXCR5, BCL9L, TCEA3, LOC100506801, RCC2, PADI3, ALPL, PLA2G5, SNHG3, RCC1, MIR3115, KDM1A, WWC3, ARHGEF10L, RAP1GAP, PADI2, CELA3B, BKGD, GPR146, PRKAR1B, DNAAF5, FHAD1, CARD11, CEP295, SYF2,
RSRP1, TMEM82, TMEM51-AS1, ICA1, ZBTB17, C11orf97, PHF14, TRNP1, TENT5B, MPZL2, CD3E, CD3D, UBE4A, CD3G, ATP5MG, LOC100131626, AMOTL1, DRC12, GET4, IFT46, PRAMEF17, SUN1, ANGPTL7, MTOR-AS1, SRM,
EXOSC10, MTOR, PRAMEF16, NCMAP, ZNF890P, LOC646471, MTFR1L, SELENON, PAQR7, AUNIP, TMCO4, LDLRAP1, PRAMEF20, PRAMEF19, LOC391003, PAX7, MIR3917, STMN1, USP48, MFAP2, ADAP1, DEUP1, EIF3B, LOC100288069, PDIK1L,
FAM110D, ZNF593, SLC30A2, TRIM63, CNKSR1, CATSPER4, SH3BGRL3, CEP85, CELA2A, EXTL1, SPEN, MIR100, MIRLET7A2, KDF1, MPZL3, THY1, C1QTNF5, RNF26, MFRP, USP2-AS1, USP2, SCN4B, MCAM, PAFAH2, COL28A1,
TAS2R43, TMEM51, MDS2, JRKL-AS1, MAD2L2, FBXO2, FBXO6, FBXO44, UBIAD1, DISP3, TARDBP, MASP2, CAPZB, GTF2H2, SCN2B, NBPF3, FAT3, MACO1, MIR4493, BSX, LOC341056, HSPA8, CRTAM, CLMP, CIROZ,
PADI1, ZNF815P, GPER1, CD52, UBXN11, MAN1C1, HMGN2, MIR1976, RPS6KA1, FUT4, SFN, NUDC, MTMR2, SESN3, CBL, MIR4632, RNU6-48P, CFAP107, DHRS3, AADACL4, DRAXIN, NPPA, NPPA-AS1, NPPB, KIAA2013,
LOC647859, OR8D4, OR6X1, PDPN, OR4D5, OR6T1, OR10S1, JHY, VWA5A, OR8G2P, TMEM225, BLID, MIR125B1, CRYBG2, EPHB2, C1QB, OR6M1, PIGV, ZDHHC18, DFFA, KMT2A, DHDDS, NR0B2, GPATCH3, GPN2,
JAML, CORT, CENPS-CORT, CENPS, PGD, TRIM29, OAF, LAPTM5, PRAMEF12, FXYD6, IL10RA, TLCD5, TNFRSF1B, AADACL3, MTHFR, AGTRAP, CLCN6, MIIP, SMCO4, OR10G4, OR10G9, ENDOD1, TNRC6B, LUZP1, MIR548AC,
ZNF202, LOC649133, OR8B2, OR8B3, OR8B8, OR8D2, OR8G5, OR8G1, OR8B4, OR10G7, OR10G8, OR8D1, BACE1-AS, BACE1, TMEM50A, CEP164, FYRD1, PANX3, SIAE, OR8B12, OR8A1, RNF214, ZNF683, LIN28A, IGSF21,
TBCEL, POU2F3, HEPN1, HEPACAM, SPA17, SC5D, ESAM, NRGN, VSIG2, FXYD2, FXYD6-FXYD2, KRT16P2, RBP7, LZIC, NMNAT1, CTNNBIP1, TNFRSF8, ROBO4, MIR100HG, LDC1P, DTD1, LRRC38, UMAD1, ARID1A, CEP126,
ANGPTL5, CFAP300, MIR429, MIR200A, MIR200B, PIK3CD-AS1, PIK3CD, C1QTNF12, B3GALT6, CASZ1, TMEM123, CCDC15, PCSK7, TAGLN, LOC100652768, MSANTD2, MSANTD4, FNDC10, MIB2, MMP8, MMP1, MMP10, MMP20, MMP27, ROBO3,
MMP3, WTAPP1, NECTIN1, UBE4B, PLOD1, MFN2, APOA4, CSMD2, CPTP, TAS1R3, DVL1, INTS11, MXRA8, PUSL1, SCNN1D, ACAP3, LINC01342, LOC643923, ALKBH8, KLHL17, HES4, PLEKHN1, PERM1, ISG15, NOC2L,
SAMD11, AASDHPPT, LOC100132078, C11orf87, SLN, MIR3920, SLC2A7, ARHGAP42, TMEM218, TNFRSF18, TTLL10, UBE2J2, BIRC2, BIRC3, SLC35F2, SIDT2, CASP12, CASP4, PRH1-PRR4, SSU72, ATAD3A, TMEM240, PEMT, HSPG2, MMP12,
SIK3-IT1, TECTA, APOC3, APOA5, MIR4491, ZPR1, KIF1B, CARD16, DDI1, ACAT1, LOC148413, MRPL20, CCNL2, AURKAIP1, VWA1, ANKRD65, TMEM278, ARHGAP6, POGLUT3, FEZ1, ELMOD1, GRAMD1B, LOC100130417, KBTBD3, ENO1-AS1,
ENO1, FDX1, RDX, GPR157, MIR34A, SLC2A5, ARHGAP20, SDF4, TNFRSF4, NXPH1, COLCA1, POU2AF2, LAYN, MIR34C, MIR34B, HOATZ, POU2AF3, MMP13, DCUN1D5, CARD17P, CARD18, TMPRSS13, MMP7, PCDHA11, CASP1,
CA6, APOA1, POU2AF1, BUD13, HYLS1, PUS3, ATAD3C, ATAD3B, PATE4, STT3A, CUL5, ACRV1, PATE1, PATE2, CHEK1, PATE3, ATM, NPAT, DDX10, FAM41C, ZC3H12C, TMEM52, CALML6, PAFAH1B2, MIR3167,
KIRREL3-AS3, TEX12, IL18, PIH1D2, NKAPD1, MST1L, CRYAB, FDXACB1, DLAT, C11orf52, DIXDC1, HSPB2-C11orf52, HSPB2, CASP5, BTG4, MIR4693, DDX25, RPUSD4, SIRAL1, SRPRA, FOXRED1, EI24, C11orf65, SPATA21, YAP1,
ALG9, PPP2R1B, GNB1, LOC643733, BCO2, PLET1, SDHD, TIMM8B, PTS, GSEC, CFAP68, GRIA4, GABRD, PRDM2, SKI, HES5, PLCH2, CDON, FAAP20, RAB39A, TIRAP, EXPH5, ST3GAL4, MAML2, NADK,
SIK2, MST1P2, SLC37A2, KIRREL3-AS2, ADAMTS15, DCPS, ARHGEF12, VAMP3, ZBTB44, ST14, RHCE, TAS1R1, SLC45A1, LINC00900, ANKK1, NCAM1-AS1, TMPRSS5, NFRKB, APLP2, TMEM45B, PRDM10-DT, TMEM201, PRAMEF10, PRAMEF4, SIK3,
PRDM10, H6PD, MIR548I3, UTS2, SENCR, KCNJ1, MIR4301, PCDHA10, RER1, PEX10, LOC100129534, TTC34, MMEL1, THAP3, PHF13, UBASH3B, CLDN25, FAM131C, CHLSN, PRXL2B, TTC12, LINC00115, SPSB1, CADM1, MIR551A,
FLI1, PANK4, NXPE2, SPATA19, HNRNPCL2, TNFRSF9, SNX19, KCNJ5-AS1, DNAJC11, PCDHA9, RNF223, AGRN, LOC115110, ACTRT2, PRDM16-DT, MIR4251, TNFRSF25, PLEKHG5, NOL9, HTR3A, ZW10, USP28, PARK7, ARHGAP32, ECE1,
HES2, ESPN, MIR4252, PCDHA2, PCDHA3, PCDHA1, PCDHA6, PCDHA7, PCDHA4, PCDHA5, PCDHA8, ADAMTS8, SORL1, TPRG1L, THYN1, ACAD8, JAM3, VPS26B, WRAP73, GUCY1A2, VPS13D, PER3, KCNJ5, CROCCP2, MIR4689,
THSD7A, HTR3B, C1orf94, REXO2, BARX2, ERRFI1, RNF207, RPL22, GPR153, HES3, TNFRSF14, GLB1L3, NCAPD3, NNMT, IGSF9B, MIR4697, NXPE4, FRMPD2, C1orf159, SMIM1, GFOD3P, LINC01128, ICMT, LRRC47, C1orf174,
LINC01346, LINC01134, LOC284661, TRPC6, MEGF6, DFFB, C11orf71, CFAP74, MIR4417, PDGFD, MORN1, ARHGEF16, ZBTB16, CCDC27, B3GAT1, NXPE1, RBM7, NBPF1, RERE

Gene list: CHP126
Human neuroblastoma cell line. (BRENDA Tissue and Enzyme Source Ontology, BTO_0005254)
